CDP-diacylglycerol biosynthetic process
Homo sapiens, miEAA, miRPathDB GO Biological process mature

microRNAs (1):
- hsa-miR-19a-3p
